Organism: Homo sapiens
Source: Harmonizome dataset HPO Gene-Disease Associations
Set type: phenotype
Association: gene-phenotype associations by mapping disease genes to disease phenotypes
Measurement: association by data aggregation

Genes (8):
GBA1, GM2A, GNPTAB, GNPTG, HEXA, HEXB, MCOLN1, PSAP

Gene set: abnormality of glycosphingolipid metabolism
An abnormality of glycosphingolipid metabolism. (Human Phenotype Ontology, HP_0004343)
Link: http://compbio.charite.de/hpoweb/showterm?id=HP:0004343
